Organism: Homo sapiens
Source: Enrichr library Orphanet Augmented 2021
Set type: genes associated with a disease
Resource: http://www.orphadata.org/

Genes (101):
AMDHD2, ARFGAP1, ARHGDIA, ARSA, B3GAT3, B4GALT7, C11orf68, C8orf58, CHMP1A, CHPF2, CLCN7, CLPTM1, CPTP, CYB5R3, DAPK3, DLGAP4, EVA1B, FAAP100, FAM234A, FASTK, FBXW5, FHIP2B, FPGS, FZR1, GNB2,
GPAA1, GPR137, GPS1, HACL2, HGS, HSF1, IDUA, JOSD2, LMF2, LZTR1, MAN1B1, MAP7D1, MCRIP1, MGAT1, MOGS, MPG, MTCH1, NAGLU, NCLN, NR1H2, NUCB1, PDLIM7, PGAP6, PIGQ, PIGT,
PIP5K1C, PLA2G15, PLD3, PLEC, PLEKHM2, PLOD3, PNPLA6, POFUT2, RABAC1, RABGGTA, RFNG, RHOT2, RIC8A, RNH1, RRAS, SCARF2, SCYL1, SDF4, SGSH, SH3GL1, SHARPIN, SIRT6, SLC12A4, SLC38A10, SLC39A13,
SLC4A2, SLC52A2, SLC75A1, SMPD1, SNAPC2, SORBS3, SPNS1, TESK1, TMEM115, TMEM150A, TMEM184B, TMEM214, TMEM222, TMEM259, TP53I13, TPRA1, TSPAN4, TSSC4, UBTD1, WDR24, YIF1A, YIPF3, ZBTB17, ZDHHC8, ZFPL1,
ZFTRAF1

Set: SLC39A13-related spondylodysplastic Ehlers-Danlos syndrome ORPHA:157965
